optic vesicle
Danio rerio, ZFIN single-gene phenotypes, by affected structure or process

Portion of tissue that is comprised of neuroepithelium which has pinched off from the anterior neural keel and will form the optic cup.

Identifier: ZFA:0000050
Synonyms: optic vesicles
Parent terms: is a anatomical entity; is a portion of tissue; part of immature eye
Aspect: zebrafish anatomy

Genes whose perturbation gives this phenotype (25):
- atxn7 (ataxin 7): (mislocalised) AB + MO1-atxn7 ZDB-PUB-181118-11; (posterior region mislocalised) AB + MO1-atxn7 ZDB-PUB-181118-11
- axin1 (axin 1): (absent) axin1<tm13/tm13> ZDB-PUB-970210-16
- bmp2b (bone morphogenetic protein 2b): (mislocalised) bmp2b<ta72a/ta72a> (TU) ZDB-PUB-970210-7
- cnbpa (CCHC-type zinc finger, nucleic acid binding protein a): (decreased amount) WT + MO2-cnbpa ZDB-PUB-130610-67
- dnaaf11 (dynein axonemal assembly factor 11): (decreased size) AB/TU + MO1-dnaaf11 ZDB-PUB-080616-15
- flcn (folliculin): (nucleus decreased amount) ncv3Tg; ncv4Tg + MO3-flcn ZDB-PUB-160709-3; (nucleus increased amount) ncv3Tg; ncv4Tg + MO3-flcn ZDB-PUB-160709-3
- foxg1a (forkhead box G1a): (malformed) WT + MO1-foxg1a ZDB-PUB-091023-37
- hars (histidyl-tRNA synthetase): (cell population proliferation decreased occurrence) zf460Tg + MO1-hars ZDB-PUB-190528-33; (apoptotic process increased occurrence) zf460Tg + MO1-hars ZDB-PUB-190528-33; (decreased amount) zf460Tg + MO1-hars ZDB-PUB-190528-33; 3 more
- lama1 (laminin subunit alpha 1): (absent) lama1<uw1/uw1> ZDB-PUB-160625-6
- lmo4la (LIM domain only 4-like a): (increased size) WT + MO2-lmo4a + MO3-lmo4a ZDB-PUB-070820-2; (has extra parts of type neurectodermal cell) WT + MO2-lmo4a + MO3-lmo4a ZDB-PUB-070820-2
- mab21l2 (mab-21-like 2): (decreased amount) mab21l2<u517/u517>; nns1Tg ZDB-PUB-201002-59; (decreased size) mab21l2<mw702/mw702> ZDB-PUB-150227-5; (constricted) mab21l2<mw702/mw702> ZDB-PUB-150227-5
- olfm1a (olfactomedin 1a): (morphology) WT + MO1-olfm1a ZDB-PUB-080801-19
- pafah1b1b (platelet-activating factor acetylhydrolase 1b, regulatory subunit 1b): (malformed) WT + MO1-pafah1b1b ZDB-PUB-090807-21
- pcdh19 (protocadherin 19): (malformed) WT + MO2-pcdh19 ZDB-PUB-090727-4; (malformed) WT + MO1-pcdh19 ZDB-PUB-090727-4
- plxna2 (plexin A2): (cell mislocalised medially) zf460Tg + MO1-plxna2 ZDB-PUB-140612-6; (decreased size) zf460Tg + MO1-plxna2 ZDB-PUB-140612-6; (edge shape) zf460Tg + MO1-plxna2 ZDB-PUB-140612-6; 9 more
- prr7 (proline rich 7 (synaptic)): (decreased distribution) WT + MO1-prr7 ZDB-PUB-171019-21
- ptch2 (patched 2): (cell migration process quality) ptch2<tc294z/tc294z> ZDB-PUB-181020-5; (increased distribution) ptch2<tc294z/tc294z> ZDB-PUB-181020-5; (increased amount) ptch2<tc294z/tc294z> ZDB-PUB-181020-5; 1 more
- rax (retina and anterior neural fold homeobox): (dorsal region increased amount) rx3<ne2611/ne2611> ZDB-PUB-221216-25; (dorsal region increased distribution) rx3<ne2611/ne2611> ZDB-PUB-221216-25; (ventral region decreased amount) rx3<ne2611/ne2611> ZDB-PUB-221216-25
- sema6a (sema domain, transmembrane domain (TM), and cytoplasmic domain, (semaphorin) 6A): (apoptotic process increased occurrence) zf460Tg + MO1-sema6a ZDB-PUB-140612-6; (cell mislocalised) zf460Tg + MO1-sema6a ZDB-PUB-140612-6; (regionalization decreased process quality) WT + MO1-sema6a ZDB-PUB-140612-6; 1 more
- sox2 (SRY-box transcription factor 2): (has extra parts of type hair cell) s356tTg; x20Tg + MO2-sox2 ZDB-PUB-100105-8
- tcf7l1a (transcription factor 7 like 1a): (neurogenesis delayed) tcf7l1a<m881/m881> ZDB-PUB-190220-2
- traf4a (tnf receptor-associated factor 4a): (increased variability of size) zf460Tg + MO2-traf4a ZDB-PUB-180703-2; (decreased size) traf4a<ca301/ca301>; zf460Tg ZDB-PUB-180703-2; (decreased size) zf460Tg + MO1-traf4a ZDB-PUB-180703-2; 18 more
- ubr3 (ubiquitin protein ligase E3 component n-recognin 3): (epithelium morphology) ubr3<b1250/+>; ubr3<b1251/+> ZDB-PUB-160520-3; (epithelium disorganized) ubr3<b1250/+>; ubr3<b1251/+> ZDB-PUB-160520-3
- yap1 (Yes1 associated transcriptional regulator): (apoptotic) AB + MO2-yap1 ZDB-PUB-090429-7
- zic1 (zic family member 1 (odd-paired homolog, Drosophila)): (wholly ventralized) ld1Tg + MO4-zic1 ZDB-PUB-090622-3; (wholly ventralized) WT + MO4-zic1 ZDB-PUB-090622-3
